Organism: Homo sapiens
Source: Rat Genome Database Pathway Ontology annotations
Evidence codes: IDA direct assay; IMP mutant phenotype

Genes annotated directly (7):
- UGT2B7 (UDP glucuronosyltransferase family 2 member B7): IDA PMID:18674515
- CYP2C8 (cytochrome P450 family 2 subfamily C member 8): IDA PMID:23118328
- CYP2C9 (cytochrome P450 family 2 subfamily C member 9): IDA PMID:23118328; IMP PMID:21666702
- ABCB1 (ATP binding cassette subfamily B member 1): IDA PMID:10725273
- UGT1A3 (UDP glucuronosyltransferase family 1 member A3): IDA PMID:18674515
- CYP3A4 (cytochrome P450 family 3 subfamily A member 4): IMP PMID:21666702
- UGT1A1 (UDP glucuronosyltransferase family 1 member A1): IDA PMID:18674515

Pathway: losartan pharmacokinetics pathway
The pathway of processing - absorption, distribution, metabolism or elimination - of losartan. The drug is an angiotensin II receptor type 1 antagonist used in the treatment of hypertension and heart failure. Genetic variations can result in changes in the availability of the drug.
Identifier: PW:0001463
Parent terms: is a losartan drug pathway
